long COVID
Drosophila melanogaster, Alliance of Genome Resources disease annotations

A Coronavirus infectious disease that is characterized by long-term persistent and fluctuating symptoms, in individuals with COVID-19, persisting beyond three to four weeks, including the loss of the ability to smell and taste, breathlessness, fatigue, difficulty in breathing, difficulty concentrating, memory loss, confusion, headache, heart palpitations, chest pain, pain with deep breaths, dizziness, and tachycardia.

Identifier: DOID:0080848
Synonyms: chronic COVID-19; LONG COVID-19; PASC; post-acute sequelae of SARS-CoV-2 infection; POST-COVID-19 DISORDER; post-COVID syndrome
Parent terms: is a Coronavirus infectious disease
Evidence codes: IEA electronic annotation

Associated genes (2):
- Ance-3 (Ance-3): implicated via orthology, IEA based on ACE2 (Hsa)
- Acer (Angiotensin-converting enzyme-related): implicated via orthology, IEA based on ACE2 (Hsa)
